PELI3
Homo sapiens, Harmonizome dataset Pathway Commons Protein-Protein Interactions

pellino E3 ubiquitin protein ligase family member 3. The protein encoded by this gene is a scaffold protein and an intermediate signaling protein in the innate immune response pathway. The encoded protein helps transmit the immune response signal from Toll-like receptors to IRAK1/TRAF6 complexes. Several transcript variants encoding different isoforms have been found for this gene.[provided by RefSeq, Jul 2011] (NCBI Entrez Gene Database, 246330)

Link: http://www.ncbi.nlm.nih.gov/gene/246330
Set type: interacting protein
Association: protein-protein associations from low-throughput or high-throughput protein-protein interaction data
Measurement: association by data aggregation

Genes (11):
UBE2V1 UBC TRAF6 IRAK1 MAP3K14 IRAK4 IRAK2 RIPK2 MAP3K7 APP UBE2N
